Small nucleolar RNA protein coding host genes
Homo sapiens, HGNC gene groups

These protein coding genes host snoRNA genes in their introns. References: PMID:29365324, PMID:30577491, PMID:28811264, PMID:19446021.

Identifier: HGNC group 1835
Parent terms: subgroup of Small nucleolar RNA host genes

Members (145):
AAK1 AIMP2 AMMECR1 ANKRD27 AP1B1 AP1G1 ASTN2 ATP2B4 ATP5F1B ATP6V0E1 C19orf48P CASP3 CCAR1 CCNB1IP1 CCT6A CEP295 CHD3 CHD4 CHD8 CKAP5 CNOT1 COBLL1 COP1 CSKMT CWF19L1
DDX39B DDX55 DGLUCY DKC1 EEF1B2 EEF1E1 EEF2 EIF1AX EIF3A EIF4A1 EIF4A2 EIF4G1 EIF4G2 EIF5 EP400 ERLIN1 FASTKD4 FOCAD GNL3 GTF2A1 HAUS6 HSPA9 HTR2C IARS1 IPO7
JAM3 KANSL2 KHDC4 KIF24 KIF2C MAGED2 MAGED4 MAGED4B MATR3 MBD2 MED24 MRPL3 NAP1L4 NOL11 NOP56 NOP58 NUCLEOLIN ODC1 OSCP1 PABPC4 PARP16 PHLPP2 PKN2 POR PPAN
PPP1R8 PPP2R5A PRPF39 PRRC2A PRRC2B PTCD3 PUM1 RAB1B RAB30 RAB3GAP2 RABGGTB RACK1 RANBP1 RBMX RC3H2 RPL10 RPL12 RPL13 RPL17 RPL18A RPL21 RPL23 RPL23A RPL27A RPL3
RPL30 RPL32 RPL37 RPL37A RPL39 RPL4 RPL5 RPL7A RPLP2 RPS11 RPS12 RPS13 RPS2 RPS20 RPS3 RPS3A RPS8 RPSA SF3B3 SLC25A3 SLC47A1 SMARCC1 SNRPB SNX5 SRCAP
SRGAP2 SRGAP2B TAF1D TCP1 TIMM23 TIMM23B TIPIN TNPO2 TOMM20 TPT1 TRO TSR1 UBAP2 UBAP2L URB1 USP34 VPS13D WDR43 ZBED3 ZNF157
